pre-mRNA binding
Sus scrofa, Gene Ontology annotations

Binding to a pre-messenger RNA (pre-mRNA), an intermediate molecule between DNA and protein that may contain introns and, at least in part, encodes one or more proteins. Introns are removed from pre-mRNA to form a mRNA molecule.

Identifier: GO:0036002
Parent terms: is a RNA binding
Child terms with annotated genes: pre-mRNA 5'-splice site binding (3); pre-mRNA 3'-splice site binding (5); pre-mRNA branch point binding (2); histone pre-mRNA stem-loop binding (2); pre-mRNA intronic binding (8)
Aspect: molecular function
Evidence codes: IBA biological aspect of ancestor; IEA electronic annotation

Genes annotated directly (1):
- A0A5G2QJP9: enables, IBA

Genes annotated directly: enables, IEA (6):
LOC102165761, ZC3H14, HNRNPA1, ARGLU1, SRSF2, PTBP1

Further genes annotated to more specific terms (20):
U2AF1, RBM20, RNPC3, LOC100515533, SNRPC, HNRNPL, RBM41, ZRSR2, U2AF1L4, U2AF2, SOX9, PRPF39, ELAVL4, SLBP, TARDBP, SLU7, PYGM, Sus scrofa (pig) U2 spliceosomal RNA (multiple genes), Sus scrofa (pig) U1 spliceosomal RNA (multiple genes), EP300
